GO term: intracellularly cGMP-activated cation channel activity
Species: Arabidopsis thaliana
Database: Gene Ontology annotations
Description: Enables the transmembrane transfer of a cation by a channel that opens when intracellular cGMP has been bound by the channel complex or one of its constituent parts.
Identifier: GO:0005223
Synonyms: intracellular cGMP activated cation channel activity; intracellular cGMP-activated cation channel activity
Parent terms: is a intracellularly cyclic nucleotide-activated monoatomic cation channel activity
Aspect: molecular function
Evidence codes: IDA direct assay

Genes annotated directly (2):
- CNGC5 (cyclic nucleotide gated channel 5): enables, IDA PMID:24019428
- CNGC6 (cyclic nucleotide-gated channel 6): enables, IDA PMID:24019428
